Organism: Bos taurus
Source: Gene Ontology annotations
Aspect: cellular component
Evidence codes: IEA electronic annotation

Genes annotated directly (3):
- ACTA2: located in, IEA
- IDO1 (indoleamine 2,3-dioxygenase 1): located in, IEA
- PECAM1 (platelet and endothelial cell adhesion molecule 1): located in, IEA

Further genes annotated to more specific terms (1):
- ACTN1 (actinin alpha 1)

GO term: smooth muscle contractile fiber
The contractile fiber of smooth muscle cells.
Identifier: GO:0030485
Parent terms: is a contractile muscle fiber
Child terms with annotated genes: smooth muscle dense body (1)
